Organism: Schizosaccharomyces pombe
Source: Gene Ontology annotations
Aspect: biological process
Evidence codes: IMP mutant phenotype

Genes annotated directly (3):
- klp9 (kinesin-6 family microtubule motor protein Klp9): involved in, IMP PMID:29021344; IMP PMID:30806623
- alp7 (kinetochore-associated protein Alp7): involved in, IMP PMID:14742702
- cut7 (kinesin-5 family plus-end directed microtubule motor, bimC subfamily Cut7): involved in, IMP PMID:28513584

GO term: mitotic spindle elongation (spindle phase three)
The cell cycle process in which the distance is lengthened between poles of the mitotic spindle during mitotic anaphase B.
Identifier: GO:0061805
Synonyms: mitotic anaphase spindle elongation; mitotic spindle elongation during anaphase; mitotic spindle elongation during mitotic anaphase
Parent terms: is a mitotic spindle organization; part of mitotic spindle elongation
